# teniposide

Organism: Homo sapiens
Source: Probes & Drugs

Targets (4):
- ATM (ATM serine/threonine kinase): biochemical pActivity 4.45
- GAA (alpha glucosidase): biochemical pActivity 4.5
- NCOA3 (nuclear receptor coactivator 3): cellular pActivity 7.04
- RORC (RAR related orphan receptor C): biochemical pActivity 5.15
